Disease: herpes simplex
Species: Homo sapiens
Database: Alliance of Genome Resources disease annotations
Description: A viral infectious disease that results in formation of lesions, located in mouth, located in face, located in genitalia, or located in hands, has material basis in Human herpesvirus 1 (Simplexvirus humanalpha1) or 2 (Simplexvirus humanalpha2), which are transmitted by direct contact with an active lesion or body fluid of an infected person.
Identifier: DOID:8566
Synonyms: Herpesvirus hominis disease
Parent terms: is a Viral Skin Diseases; is a Herpesviridae Infections
Child terms with annotated genes: herpes simplex virus keratitis (3); genital herpes (2); Herpes Simplex Encephalitis (1); eczema herpeticum (2)
Evidence codes: IAGP association of genotype and phenotype; IDA direct assay; IEA electronic annotation; IEP expression pattern; IMP mutant phenotype

Associated genes (12):
- CALCA (calcitonin related polypeptide alpha): implicated via orthology, IEA based on Calca (Rno)
- APOE (apolipoprotein E): implicated, IMP PMID:17101197; IAGP PMID:11118260
- IRF5 (interferon regulatory factor 5): implicated, IAGP PMID:20861862
- CALCR (calcitonin receptor): implicated via orthology, IEA based on Calcr (Rno)
- MBL2 (mannose binding lectin 2): implicated, IDA PMID:15498041; IAGP PMID:19480845 | marker, IEP PMID:15498041
- IL32 (interleukin 32): marker, IEP PMID:28007920
- VWF (von Willebrand factor): implicated, IAGP PMID:27224245
- TLR2 (toll like receptor 2): marker via orthology, IEA based on Tlr2 (Rno)
- RPL30 (ribosomal protein L30): implicated, IDA PMID:7588575
- TLR9 (toll like receptor 9): marker via orthology, IEA based on Tlr9 (Rno)
- IL33 (interleukin 33): marker, IEP PMID:26872602
- TLR4 (toll like receptor 4): marker via orthology, IEA based on Tlr4 (Rno)

Further genes annotated to more specific terms (6):
IDO1, IFNG, IL1RN, IL3, STAT4, TRAF3
